Organism: Rattus norvegicus
Source: Gene Ontology annotations
Aspect: molecular function
Evidence codes: IBA biological aspect of ancestor; IEA electronic annotation; ISO sequence orthology; ISS sequence or structural similarity

Genes annotated directly (6):
- Pdss2 (decaprenyl diphosphate synthase subunit 2): contributes to, ISO | enables, IEA; IBA
- Coq2 (coenzyme Q2, polyprenyltransferase): enables, IEA; ISO
- Dhdds (dehydrodolichyl diphosphate synthase subunit): contributes to, IEA; ISO
- Pdss1 (decaprenyl diphosphate synthase subunit 1): contributes to, ISO | enables, IEA; IBA
- Ubiad1: enables, IEA; ISS; IBA; ISO
- Nus1 (NUS1 dehydrodolichyl diphosphate synthase subunit): contributes to, IEA; ISO | enables, IEA; ISO

Genes annotated directly: enables, IEA (4):
Ptar1, Fdps, Cox10, Ggps1

Further genes annotated to more specific terms (6):
Fnta Fntb Rabggta Pggt1b Rabggtb Fdft1

GO term: prenyltransferase activity
Catalysis of the transfer of a prenyl group from one compound (donor) to another (acceptor).
Identifier: GO:0004659
Parent terms: is a transferase activity, transferring alkyl or aryl (other than methyl) groups
Child terms with annotated genes: protein prenyltransferase activity (6); 4-hydroxybenzoate polyprenyltransferase activity (2); protoheme IX farnesyltransferase activity (1); squalene synthase [NAD(P)H] activity (1); prenyl diphosphate synthase activity (8); menadiol geranylgeranyltransferase activity (1)
